Organism: Mus musculus
Source: RegNetwork

Targets (10):
H3f3a H3c7 Plod1 Plod3 Ewsr1 H3c8 H3c10 Plod2 H3c11 Nfe2

Regulator: Ash1l (ASH1 like histone lysine methyltransferase)
